Mixed Oligodendroglioma-Astrocytoma
Homo sapiens, Enrichr library DisGeNET

Set type: genes associated with a disease
Resource: https://www.disgenet.org

Genes (25):
TIMP1, MIB1, EZH2, HEY1, GFAP, IDH2, TP53, DCX, IDH1, GFOD3P, DCC, BMS1, DTX1, SMUG1, LINC01194, GDNF, MLH3, MMP1, IGFBP2, CIC, MGMT, HES1, NES, MKI67, CACNA1F
